# positive regulation of long-term synaptic potentiation

Organism: Rattus norvegicus
Source: Gene Ontology annotations
Aspect: biological process
Evidence codes: IDA direct assay; IEA electronic annotation; IMP mutant phenotype; ISO sequence orthology; ISS sequence or structural similarity

Any process that activates or increases the frequency, rate or extent of long-term synaptic potentiation.

Genes annotated directly (16):
- Adora2a (adenosine A2a receptor): involved in, IMP PMID:14596853
- Adrb1 (adrenoceptor beta 1): involved in, IDA PMID:21848869
- Creb1 (cAMP responsive element binding protein 1): involved in, IMP PMID:16000619
- Crtc1 (CREB regulated transcription coactivator 1): involved in, IMP PMID:17183642
- Drd1 (dopamine receptor D1): involved in, IMP PMID:20377617
- Drd2 (dopamine receptor D2): involved in, IMP PMID:20377617
- Fmr1 (fragile X messenger ribonucleoprotein 1): involved in, IMP PMID:28894415
- Hnrnpk (heterogeneous nuclear ribonucleoprotein K): involved in, IMP PMID:24990929
- Nos1 (nitric oxide synthase 1): involved in, IMP PMID:23579428
- Nptn (neuroplastin): involved in, IMP PMID:10759566
- Nrgn (neurogranin): involved in, IMP PMID:7620629
- Pde9a (phosphodiesterase 9A): involved in, IMP PMID:31578258
- Prkar1b (protein kinase cAMP-dependent type I regulatory subunit beta): involved in, IMP PMID:33479380
- Ptpn5 (protein tyrosine phosphatase, non-receptor type 5): involved in, IMP PMID:19026408
- Stau1 (staufen double-stranded RNA binding protein 1): involved in, IMP PMID:21508097
- Zdhhc2 (zDHHC palmitoyltransferase 2): involved in, IMP PMID:25589740

Genes annotated directly: involved in, ISO (8):
Adcy1, Reln, Akap5, Igsf11, Cpeb3, Lgmn, Shisa7, Chrna7

Genes annotated directly: involved in, ISS; ISO (4):
Adcy8, Slc18a3, Shank3, Eif2ak4

Genes annotated directly: involved in, IEA; ISO (4):
Mme Sqstm1 App Ephb2

Identifier: GO:1900273
Synonyms: up regulation of long-term synaptic potentiation; up-regulation of long-term synaptic potentiation; upregulation of long-term synaptic potentiation
Parent terms: is a positive regulation of synaptic transmission; is a regulation of long-term synaptic potentiation
Regulates: positively regulates long-term synaptic potentiation
